Disease: dermatitis
Species: Xenopus laevis
Database: Alliance of Genome Resources disease annotations
Description: A skin disease characterized by itchy, erythematous, vesicular, weeping and crusting patches of skin.
Identifier: DOID:2723
Synonyms: dermatitides; inflammatory skin disease; skin inflammation
Parent terms: is a skin disease; is a Inflammation
Child terms with annotated genes: acrodermatitis (3); contact dermatitis (86); photosensitivity disease (15); pyoderma (6); pustulosis of palm and sole (4); bullous skin disease (65); seborrheic dermatitis (7); Drug Eruptions (13); Exfoliative Dermatitis (4); Neonatal Inflammatory Skin and Bowel Disease (4)
Evidence codes: IEA electronic annotation

Associated genes (11):
- adrb2.L (adrenoceptor beta 2 L homeolog): implicated via orthology, IEA based on ADRB2 (Hsa)
- adrb2.S (adrenoceptor beta 2 S homeolog): implicated via orthology, IEA based on ADRB2 (Hsa)
- col1a1.L (collagen, type I, alpha 1 L homeolog): marker via orthology, IEA based on COL1A1 (Hsa)
- col1a1.S (collagen, type I, alpha 1 S homeolog): marker via orthology, IEA based on COL1A1 (Hsa)
- fgf2.L (fibroblast growth factor 2 L homeolog): implicated via orthology, IEA based on FGF2 (Hsa)
- fgf2.S (fibroblast growth factor 2 S homeolog): implicated via orthology, IEA based on FGF2 (Hsa)
- ikbkb.L (inhibitor of kappa light polypeptide gene enhancer in B-cells, kinase beta L homeolog): implicated via orthology, IEA based on IKBKB (Hsa)
- tnf.L (tumor necrosis factor L homeolog): implicated via orthology, IEA based on TNF (Hsa)
- tnf.S (tumor necrosis factor S homeolog): implicated via orthology, IEA based on TNF (Hsa)
- znf750.L (zinc finger protein 750 L homeolog): implicated via orthology, IEA based on ZNF750 (Hsa)
- znf750.S (zinc finger protein 750 S homeolog): implicated via orthology, IEA based on ZNF750 (Hsa)

Further genes annotated to more specific terms (164):
cast.L, kdr.S, il13ra1.S, anxa1.2.L, vegfa.S, tnfaip6.S, ccl20.L, anxa1.S, cldn23.L, cfb.L, mmp9.2.S, ntrk1.L, anxa1.2.S, gstt1.L, gtf2h5.L, tgfb1.L, c3.L, ercc5.L, il13ra2.S, timd4.L, vdr.L, cat.2.L, lta.L, stat6.L, ddb2.L,
dst.S, cldn1.L, ercc3.L, cd151.S, col17a1.L, ifng.S, selp.S, col17a1.S, cat.3.L, plec.S, lta.S, cfb.S, clu.L, cd36.L, ercc8.S, adam17.S, lama3.L, col6a5.L, cast.S, lamb3.S, egfr.S, tgm5.S, ntrk1.S, nod1.S, mmp1.L,
hnmt.S, pcdh1.L, havcr1.L, ccl20.S, il21r.S, fermt1.L, itga6.L, ctla4.L, flt1.L, mmp2.S, stat6.S, c3.S, dsp.L, cd36.S, xpc.L, mmp1.S, pcdh1.S, apoc1.L, slc39a4.S, cat.L, vdr.S, shoc2.S, itgb4.S, tlr8.L, cd151.L,
tgm5.L, tap2.L, polh.S, itgb4.L, shoc2.L, itga3.L, xrcc1.S, itga3.S, mmp9.2.L, col7a1.S, anxa1.3.L, uvssa.L, tgfb1.S, fermt1.S, dsp.S, cat.3.S, col6a5.S, pstpip1.S, atp2c1.S, vegfa.L, f2.L, gstp1.L, cd40lg.S, ngf.S, lamc2.L,
cd40.L, stat4.L, nod1p.L, il4r.S, ngfr.S, cat.2.S, cd40.S, mbl2.L, ercc2.L, itga6.S, bdnf.S, ercc4.L, ctla4.S, egfr.L, klhl24.S, gstm1.S, apoe.S, tlr2.S, cd40lg.L, flt1.S, apoe.L, ccr2.S, col7a1.L, plec.L, hnmt.L,
nr1i2.S, f2.S, kdr.L, mmp9.S, il13ra2.L, selp.L, dock8.L, casp1.L, mhc1-uaa.L, dst.L, anxa1.L, il18.L, klhl24.L, pstpip1.L, npsr1.L, atp2c1.L, exph5.L, anxa1.3.S, xpa.L, xrcc1.L, exph5.S, il4r.L, tlr7.L, nr1i2.L, tnfaip6.L,
ddb2.S, il21r.L, il18.S, ngfr.L, bdnf.L, adam17.L, il13ra1.L, brd2.S, ccr2.L, cldn1.S, tlr2.L, casp1.S, ifng.L, ngf.L
